Melanoma A-375 BTO:0002806 ProteaseMax Rep2
Homo sapiens, Enrichr library ProteomicsDB 2020

Set type: proteins with high abundance in a cell line or tissue by mass spectrometry
Resource: https://www.proteomicsdb.org/

Genes (193):
EVI5, COX6A1, ITGB8, PREP, EHBP1, NAP1L1, VAT1L, HPCAL1, CUL7, UTS2, SOX10, PABPN1, MAVS, MARCKSL1, SENP6, CASZ1, SOD3, DHPS, TNRC18, SSH1, AMOTL1, SIK2, CAPN5, NUBP2, TOMM6,
MTAP, PHYKPL, MPI, THEM4, LATS1, PHB1, ZBTB2, ARHGAP39, HNRNPL, SPATS2L, MANSC4, TCEAL1, CSPP1, RGL2, FCER1G, SNX14, GTF2IRD1, MAGOH, MOCOS, RPL4, NDEL1, GEMIN7, VAMP3, WDTC1, REST,
LOXL4, DYNLL1, POLI, CRTC1, FAM114A1, C1QBP, DNAJC6, RCN1, PRKCSH, TWF2, S100A1, GSK3B, EIF5A, DCPS, MRPL12, TTPAL, KDM6A, YIPF2, PGLS, CDC37, NES, CNPY2, PHC2, PDLIM3, NHSL1,
HEXIM1, GPN2, PDE1C, RTN4, MED18, CNPY4, DAP, SPRY4, DERL2, SDF2, SLC26A2, TOR1AIP2, SRI, CNTNAP1, GDPGP1, SERPINA3, AKT1S1, GTF2H5, RPL10A, PLIN3, WNK4, ADAT1, VAMP4, EIF4EBP1, BSCL2,
CHPT1, RPLP2, ALDH1A3, DCP1A, RPRD1B, PJA2, PYGB, SH3BGRL3, IL13RA2, CARHSP1, WASL, SREBF2, BTF3, RPL27A, CLMN, MAPK1IP1L, HNRNPM, HDAC8, ERO1B, SRSF2, GNAS, ILF2, PGAM1, CA5B, TPCN1,
TSC22D1, S100A13, CSPG4, FRMD6, GBA1, PHF12, CDK2AP1, TOMM22, MAGEA4, STRA6, CADM4, INPP5F, MANSC1, IMPDH2, LMTK2, RPLP0, LARP6, OSBPL10, TOMM7, HSBP1, PAK4, MTX3, BARD1, SMUG1, FRMD4A,
CBFA2T2, COL4A2, CACYBP, PSMD14, KHDRBS1, ARHGDIA, PLXNA2, LYST, KATNB1, FBXO11, USP40, SYNM, EPC1, AHDC1, ACY1, SASH1, PHF21A, GLRX3, TNRC6C, PXN, TRERF1, FAAP100, STARD13, SCAMP3, RNF121,
PLOD3, TTC21B, BCOR, NKAP, RNF5, ALDOC, RPLP1, GSN, VIM, HDGF, NDUFA8, TBX3, CAPS, DPY30, C15orf40, AKT3, SH3PXD2A, SLC37A4
